GO term: outflow tract septum morphogenesis
Species: Sus scrofa
Database: Gene Ontology annotations
Description: The process in which the anatomical structures of the outflow tract septum are generated and organized. The outflow tract septum is a partition in the outflow tract.
Identifier: GO:0003148
Parent terms: is a cardiac septum morphogenesis; part of outflow tract morphogenesis
Aspect: biological process
Evidence codes: IEA electronic annotation; ISS sequence or structural similarity

Genes annotated directly (1):
- LRP2 (LDL receptor related protein 2): involved in, IEA; ISS

Genes annotated directly: involved in, IEA (12):
ENG, GATA6, ISL1, NKX2-5, NRP1, NRP2, ROBO2, SEMA3C, SMAD4, SMAD6, TBX20, ZFPM2
